Organism: Homo sapiens
Source: DisGeNET, all sources
Class: Disease or Syndrome

Score 0.1 to 0.3 (10):
ARSG, ARSB, GALNS, GUSB, IDS, IDUA, NAGLU, RPS27, TTK, MPEG1

Score below 0.1, mostly text-mined (38):
- SGSH (N-sulfoglucosamine sulfohydrolase)
- HGSNAT (heparan-alpha-glucosaminide N-acetyltransferase)
- GNS (glucosamine (N-acetyl)-6-sulfatase)
- HYAL1 (hyaluronidase 1)
- ABCB6 (ATP binding cassette subfamily B member 6 (LAN blood group))
- AAVS1 (adeno-associated virus integration site 1)
- ALAS2 (5'-aminolevulinate synthase 2)
- APRT (adenine phosphoribosyltransferase)
- TSPO (translocator protein)
- CD34 (CD34 molecule)
- CHRM3 (cholinergic receptor muscarinic 3)
- CSF2 (colony stimulating factor 2)
- CTSK (cathepsin K)
- CYLD (CYLD lysine 63 deubiquitinase)
- DPEP1 (dipeptidase 1)
- EGF (epidermal growth factor)
- EGFR (epidermal growth factor receptor)
- EXTL2 (exostosin like glycosyltransferase 2)
- EXTL3 (exostosin like glycosyltransferase 3)
- GH1 (growth hormone 1)
- LAMA5 (laminin subunit alpha 5)
- LAMC2 (laminin subunit gamma 2)
- NT5E (5'-nucleotidase ecto)
- CCL2 (C-C motif chemokine ligand 2)
- SPAM1 (sperm adhesion molecule 1)
- TP53 (tumor protein p53)
- VEGFA (vascular endothelial growth factor A)
- TFEB (transcription factor EB)
- HYAL2 (hyaluronidase 2)
- OGA (O-GlcNAcase)
- PDIA5 (protein disulfide isomerase family A member 5)
- TBC1D24 (TBC1 domain family member 24)
- TNMD (tenomodulin)
- VPS33A (VPS33A core subunit of CORVET and HOPS complexes)
- MAP1LC3A (microtubule associated protein 1 light chain 3 alpha)
- SUMF1 (sulfatase modifying factor 1)
- ARSH (arylsulfatase family member H)
- MFT2 (Trichoepithelioma, multiple familial, 2)

Disease: Mucopolysaccharidoses
UMLS: C0026703
